Organism: Homo sapiens
Source: Harmonizome dataset TISSUES Text-mining Tissue Protein Expression Evidence Scores (part 2 of 2)
Set type: tissue
Association: protein-tissue associations from automated text-mining of biomedical literature
Measurement: association by text-mining

Genes, continued:
SSTR1, RPS27A, TBK1, ARHGEF1, ARF1, LALBA, PNMA2, TXNL1, KLK11, POTEI, RHD, CD8B, CRYAB, APOBEC3B, MECP2, OR10K2, BCAP31, CDH3, CKMT1B, ITGB2, ANXA3, STX2, SHPK, PAK1, FKBP1A,
MIR146A, CUTA, RNASET2, PSMB10, MMP8, ETHE1, BDH2, LRP8, ACT, YES1, OPRM1, ADD1, SELENBP1, SRD5A3, RPL5, TRAF3, ETV3, NDRG1, DTYMK, ORM2, GRPR, APEX1, ABHD16A, SRRM1, MOGAT3,
SLC3A2, KLK1, HTR3A, SGK1, WIPF2, UBE2G1, CSRP2, GGTLC1, BMAL1, CELA3B, GMPS, AK1, DCD, PPP1R3G, PGLYRP1, SLC31A1, INPPL1, ERP29, POTEF, RAP2B, GPANK1, KCNJ11, RPN2, LRRC25, DGCR8,
MIR223, GABRE, ADRA1A, NEO1, CARS1, CITED2, SLC39A8, CCNH, FYRD1, ABHD10, PKN1, E2F1, SERPINB2, E2F3, SRPRA, CELF1, PBK, SLC13A5, IGFALS, IGFBP6, AKR7L, CR2, H1-2, CHD1L, CD58,
CYBA, SSTR5, CD6, CENPV, ELL, ACOT1, GGT5, DPP9, B4GALNT2, UTS2, DPP8, ELOVL1, MAGEA3, WAPL, B4GALT1, SDHA, HSP90AB1, COPS5, CYP46A1, ZNF347, HSPB8, ENG, RORC, IQGAP1, GYPA,
PTGIS, BPNT1, OR4F29, PBX1, AZGP1, PNPLA5, CFI, MIR222, GOLM1, ATP6AP1, GZMA, GYG2, FUT8, NMS, GPS1, FZD7, SMPD3, DEFB106B, IRAK4, TMBIM6, ENTPD2, CYP2U1, C7, TIE1, YWHAZ,
UBE2D1, ETS2, IL18BP, OAZ3, PEX11B, MADCAM1, PLIN4, RFC2, PSME3, XPO4, AARS1, AK3, PAX5, CTSG, BRD9, BMI1, GLOD4, SLC16A1, SH3PXD2B, C19orf48P, VDAC1, LEAP2, PRDX3, APC, SLC25A6,
FGF23, ENO3, DDIT4, NUAK1, PTTG1, THUMPD2, BBS1, KLK4, BORA, EBP, RSF1, CILK1, TMEM50A, LSM1, SIL1, MACC1, UQCRFS1, CD48, TRIM24, CD22, ZKSCAN7, NUDT1, RNPEP, SUCLG2, NRP1,
RBP5, TNFSF9, TRIAP1, SCO1, NAA10, HACD3, EIF2AK1, MAZ, ICMT, MT1G, CX3CR1, LRPPRC, C4BPB, MGAT4A, FSCN1, BCL6, EEA1, CARM1, KLK7, GPR83, CD83, FAM3B, WNT1, CA6, PGC,
GNAQ, PANK3, C1QBP, UBE2H, HCAR2, GRN, RAPGEF1, PPP5C, RPS5, ENHO, SIRT7, CNN1, FNTA, LMNB1, PGLYRP2, EPHA2, UPP2, B3GALT4, NT5C1A, CASP4, CYP2W1, TMUB1, HSD17B11, NOD2, ABCC13,
DBH, ABCC5, ADRB1, NGFR, MANBA, WDR20, F2RL1, EGLN2, SIK2, STARD5, RDH5, AHRR, CCN4, NPEPPS, LOXL2, TBXA2R, LAMB2, SLK, NOTCH3, NHERF1, TFE3, PPIB, CHMP2A, EPAS1, FOSL1,
YAP1, EIF5A, SERPINA10, CEP290, EREG, GET4, SSTR3, CIB1, PAICS, MCAM, SLC27A4, AQP4, PSMD4, PEX5, STC1, PDPK1, STAT4, FAT1, CSNK1G3, FUS, PLPPR4, MARK2, ZNF79, CNR2, C5AR2,
CSK, ZC3H12D, PEX11A, LTA4H, AMPD1, CHST3, ARRB1, AMACR, NAGPA, KCNG1, NOD1, MFGE8, IMPDH1, VSIG4, CPEB1, KIFC1, CMAS, FCN3, HPGD, TFPI2, PCYOX1, STRA6, CCL21, SCO2, DCT,
GNE, JAK3, MTF1, NEIL1, TBX1, ATP6V0C, CFAP74, LAPTM4B, HOXA1, ATF5, PTAFR, NHLRC1, SYNM, ANXA7, GPIHBP1, CLEC12A, TARS2, GAGE12I, SEC23B, GGCT, RRP8, AURKA, SET, SETD2, SLC22A10,
GNPNAT1, NDUFS7, MSR1, NTSR1, CD274, CGA, PIK3CB, KEL, RPS18P12, ANO1, EPS15, CST4, NOTO, TMLHE, PPCS, IGFBP7, CNOT1, MRPL13, SLC16A10, SLC25A1, NELFE, STAP2, GGTLC2, CALCOCO2, IP6K1,
CCNF, CIRBP, FNDC3A, CETN2, RPS18, STMN1, ROCK2, THEM4, VPS33B, TERF1, TJP2, P2RY2, ALDH1A2, LITAF, SGMS2, TNFAIP3, SERPINA2, SPTLC2, IVL, MIR214, PGS1, MPI, SAMD9L, PARG, PAX2,
CCL8, PI4KA, CASQ1, HVCN1, MAP2K1, GALNS, RPS6KB2, ECH1, RACK1, CABP2, LRSAM1, SSTR4, MIR17, KLRA1P, MIA, NIN, IL4I1, PEX2, CDK11A, ZEB2, GRB10, GLI2, IRF5, PTP4A3, NKX2-2,
NPAT, PCSK6, KRT5, TUFM, SLPI, CLPS, ALDH1A3, PSMC4, PLA2G4A, NDUFS3, SLC7A6OS, NTHL1, LTBP1, ALDH1L2, NEU4, FOLR2, MGAT4B, TDG, MTPAP, CD63, PDE5A, PIK3R1, GANAB, TMPRSS9, BTG3,
CAMTA1, CKB, RBMX, CD99, CCKAR, IL23A, MYCN, SGMS1, TRIB1, PLK4, CYP4X1, COX7A1, YME1L1, NOVA2, ATP2C1, SMAD5, CSF3R, SLC39A4, TCHH, RNASE2CP, UMOD, EPHB2, RPIA, NEU3, SLC67A1,
TRIM21, BTNL2, XPO1, SLC10A5, GFM1, CCR3, PRNP, CKMT1A, CCL1, PPEF1, OMA1, NDUFB6, MEGF6, SUCLA2, ICAM2, GAS6, SYK, GNPDA1, RPS6KA1, KLF15, ARMC9, RPL37, FPR1, CAPN7, TNFRSF11B,
TPGS2, IREB2, KCTD9, STIM1, FITM2, SFTPD, TARS1, FGR, PTH1R, NIT1, CCN1, RBM25, SP3, ARAP2, DERA, SLC13A4, NCOR2, RPS10, MTCH2, TIRAP, PARK7, UBE2G2, F2R, NPHP3, POU3F4,
TSPAN8, RPGRIP1L, GAD2, CAPNS1, AP2M1, TREH, PIAS1, TOP2B, BAG1, FES, CASQ2, OLR1, AOAH, SLCO6A1, PTN, SLC1A2, PPP6C, FXN, AZU1, IVD, TXN2, PSMA2, AGPS, ACOT13, BACH1,
MIRLET7B, RPL35A, VWCE, MTX2, TFG, ATP1A1, HLA-DRB5, SEC24B, CSF1, HSF4, MCM2, ERCC4, CAPN10, MIR107, MFAP4, TSHB, CXCR1, SPTLC1, CDKN2B, IL27, LRPAP1, ST3GAL1, HNRNPA2B1, ZNF83, NAA38,
SLCO4C1, ATR, RIPK2, WDFY2, BAG3, RRM2B, CCDC112, ONECUT3, IGF2BP3, TNNI3, TGOLN2, AXL, ATP5IF1, TCF12, IRAK3, ARHGAP1, HLA-DQB1, SERPINA3, ENTPD1, HK3, CES1P1, EWSR1, BAD, GATA1, FBXO32,
DBT, LIN28B, B4GALNT1, CAMK2B, TMEM216, SLC39A5, PEX10, KLRD1, GCAT, FLT4, TRPV1, TAL1, PPP2CB, PPCDC, TNNT2, XRCC1, MTX1, TUBB, SERTAD3, TNS2, SLC25A47, PDYN, ADGRE1, VCP, MOCOS,
PPP3R1, MAP1S, ENTPD8, S100G, GATA5, MYDGF, STAG1, EBAG9, RBMXL1, SLC10A4, RAET1E, TUBGCP4, RXRG, PDCL, PTCD1, SLC16A7, CLDN3, NCCRP1, HAT1, MMP12, ADGRL4, LEPROT, PRSS3, PDLIM7, PSMD12,
ATP8B4, GCFC2, AVPR2, BLMH, IL27RA, CHIA, ABCE1, AQP2, UBC, IFT122, TXNL4B, TBX3, MTO1, PPP1R3A, PML, H1-6, TUBB4B, RUNX1T1, PEG3, PPP2R3B, DUSP1, FHL2, GH2, IGKV3-20, STX5,
DNM1L, SELENOF, PDGFC, IFITM2, MARCKS, CLCA4, CD1C, RRM2, KRT39, TWNK, SRRM2, TSN, MUC4, SLC29A2, SBDS, NEK8, SIK3, PNPLA6, CIP2A, PPP1CB, EMP1, RHEB, SFRP1, SAV1, SESN3,
EVL, ZNF224, MIR15B, EIF4A1, CLDN6, IL1RAP, TWIST1, BGN, CCL25, BACC1, CA8, CES4A, CA14, CDC37, EXTL3, SNAI1, ASXL1, ARFGEF1, FFAR1, UBR5, SEPTIN4, L1CAM, GHRHR, LAMTOR2, LRAT,
MT1X, TIPARP, ZNF436, ZP4, RAB25, MATK, HYOU1, MAFF, GM2A, LPAR3, FMO6P, SLC38A5, HNRNPM, FITM1, IP6K2, DHRS2, ENTREP3, GPNMB, PMM1, HSPB1, RPS24, ELP1, CD8A, SHB, STARD7,
AMH, CUL3, CHST8, HMCES, NLRP12, KLF3, EDN3, OR10A4, ISL1, IFITM1, NCOA3, PRKAA1, RRAS, PPP3CB, HHIP, A4GALT, RGMB, CAND1, TCP10L, TPX2, FCF1, UBE2S, S1PR1, ARHGAP32, OASL,
SLC25A5, RBKS, SLC25A3, GLMP, PCBP2, TEP1, TPT1, SLC22A9, RPS15A, SELPLG, MIRLET7C, F11, STARD13, CA12, HNRNPA3, HIC1, MELTF, IFT88, SYT13, CD3D, CA1, F11R, PPP3CC, KLHL27, GP1BA,
RAE1, RHCE, IL24, PHC1, MBD2, PRSS21, SLC3A1, MSRB2, ITIH3, PAX8, PPP3CA, IGFBP4, MAEA, IL21, TAMALIN, NMNAT3, GYPC, HDAC4, ZSCAN1, INHA, FRZB, ACOT7, DKK2, CLCA2, PROK2,
HSD17B13, MIR27B, F13B, TNFRSF11A, L2HGDH, GHSR, UROC1, GBA2, C1RL, CMPK1, RHOB, SECISBP2, SUMF1, ACKR5, HCCS, LSM2, TREM1, ERH, CDC20, MCEE, COX7A2, ACY3, LGALS3BP, PNMA1, MT1M,
ACP1, CD3G, CA5B, SRD5A1, SLC13A3, NR4A3, HES1, NME1, SERPINB9, PBX2, CHPF, NAP1L5, GMEB1, IL5, HLA-DQB3, LARGE1, MCAT, OSTC, PRDM2, NDN, MRAP, GCOM1, SULT1C2, PRCD, SLC2A5,
SUMF2, LTC4S, NUAK2, TMED10, ATG12, UBXN1, MICB, SELENOI, P2RX7, ANGPTL6, HS3ST3B1, NEU1, NGB, PID1, TAS1R3, DSP, WARS1, ENPEP, MCRIP2, BTBD7, FAM3A, ALCAM, CREB3L4, CCL19, ALDH3B2,
IMPDH2, CEP104, MIR130B, TCEA1, OSBP2, HEPN1, NDUFA9, PPP1R9A, NPPB, PDE3A, CAMP, PTDSS1, ITGA1, AFG2A, C11orf58, CYP7B1, GPAT3, BIN1, MIEN1, ARHGEF16, OSBPL3, PLD1, URAD, MBOAT7, MLC1,
ASPN, TNIP1, DDR1, KIF12, RPL32, MSMO1, STK26, OCM, ADAR, GDPD1, BCS1L, JPT1, DROSHA, TSHR, SLC22A12, HLA-DOB, DMD, NONO, LMF1, COX8A, ELL3, ADAM12, SNCG, GAPDHS, SLC22A20P,
CLTB, WNT10B, DEFB1, FSTL3, DACH1, DPT, EDEM1, COX6A2, NQO2, CA5A, CARD8, CA7, SLC16A4, JAG2, DDX3X, CBR4, UACA, LZTS2, DPEP1, KRT81, H1-4, AICDA, RPL21, WNT3, LONP2,
PIM2, ZNF689, PPFIBP2, DLGAP5, ARHGEF39, KIF15, NBL1, ACTR1B, DNAH1, TFEC, PLPP5, CDK5RAP3, GLIPR2, TFDP1, MCC, HRH4, ADAM9, COL8A1, RUVBL2, API5, WWOX, FOXL1, HSBP1, DUSP21, UTS2R,
SPINK13, GABRQ, BUD23, SND1, CDK14, MAP3K13, C8B, ROCK1, MRC2, RASAL1, RPTN, HDDC2, SETD4, POLR1E, PCBP1, SULF1, MIR95, TTLL5, MIR191, GMEB2, ARL16, MT1F, CCNE2, ARHGAP18, ATP6V0A1,
CLDN10, HIVEP3, CCN3, USP22, MIR9-1HG, PSMA4, QSOX1, CKS1B, HRH3, E2F8, LASP1, CLIC1, FKBP8, DEPP1, SULT1C4, GOPC, ROCK1P1, CABLES2, CTSF, ROBO3, TAGLN2, POLE2, AOPEP, TRPV4, ASB4,
EIF5A2, LANCL3, WNT2, ZFTRAF1, GRAMD4, ERLIN2, DUSP6, ESRRG, VASH2, SEC23A, HINT3, ROBO1, GGA3, ALG1L1P, TMEM82, CFAP20, CBX4, ENTPD3, DRG2, PFKFB4, AKTIP, CENPA, GRHL2, PUF60, PRIM1,
LAMC2, WNT8B, GLYATL1, LIN28A, CDC6, SLC35B3, PPP1R13L, SCARF1, TMEM98, NISCH, SATB1, PAIP1, DRAM1, ZNF276, IL12A, TRIO, ZEB1, COL3A1, TRPM7, SLC27A3, IGLV1-47, NUDT10, NADK2, TAF1A, PDGFD,
LOC102724852, SLC15A2, CASP10, KMT5A, WNT7B, RAB5A, SEM1, OSBPL10, RBM41, NEK6, KRT222, NCK1, VPS4A, RPS25, ANXA9, PSME2, GLT8D2, CRYL1, TRIM41, APOBEC1, PAQR3, TMEM192, STK24, LRP6, EXD2,
CAVIN3, MARCO, YTHDC2, MAP3K9, STX8, SERPINA11, PAK4, CDCA3, CLEC4F, SLC7A4, BOLA2, BOLA2B, PLEKHM3, ZNF410, PIGK, SIAH1, CNNM3, BNIP1, KIAA0753, MAP3K8, OTUD7B, TCIM, PLEKHN1, TNFRSF6B, MESP1,
MIR93, PDLIM5, AQP12A, LARP1B, P3H1, RASL10B, AP1B1, RCHY1, LMCD1, VMP1, SMURF2, BBC3, TTC34, AMBRA1, VPS4B, CMTM8, NKD1, ROS1, LRRC1, ROMO1, CASS4, PHLDB2, HNRNPAB, UBA1, ARHGDIA,
ABL2, TUBB1, NDC1, MAD2L2, HDAC6, MMP25, DPY19L1, SHCBP1, OPN5, SEPTIN7, MAP3K10, ERGIC3, S100A2, THAP11, SLCO3A1, DUSP28, PMAIP1, KRT4, DKK4, CHD3, NLRP4, MIR185, ABT1, MAP3K2, BIRC7,
DNAJC1, GMDS, RUVBL1, MAN2A1, COL23A1, PIP4P1, PALMD, CCNI, ILF3, ITGB4, MAP2K7, AKAP8L, BAG4, TRIM71, TSPO2, SLC5A6, IFNA5, POGK, C1QTNF6, ACTN1, BNIPL, PPP2R5E, TFF1, SEPTIN6, PINX1,
IL20RB, ACTN2, LRBA, NOLC1, VPS18, COLGALT1, SLC5A4, PIGF, AADACL3, SHC2, CMTM5, CGN, CHD9, WFDC5, VPS37A, CDC42EP5, RHBDD3, BAK1, PTK2B, LRRC3, ATG4D, POLR2C, SLC49A4, CST6, UFL1,
PRAP1, IGF2BP2, SFRP5, IFNA4, VNN3P, RASSF5, TMEM203, USP11, AGR3, CHST10, FUT7, EIF3A, VSIR, POPDC1, SELENOK, PRDX4, TMPRSS4, CIAO3, SLC22A13, PKP3, ASB9, ADRM1, CPZ, AGRN, HIF1AN,
KRT83, HIPK2, ESYT1, USP14, MIR184, FLVCR1, NMRK1, WNT5B, SKA1, DEAF1, ERGIC2, STBD1, LCN8, SCARA5, AIFM3, APOO, TAOK1, EPHA6, UPF2, GABRP, PTPRK, RPS13, GK5, NDUFAF2, CDH22,
TRIM47, RIPK3, ZC3HAV1, OR2AG1, FCGR3A, NEK1, EBPL, CETN1, PCBP3, RAB37, ZSCAN18, STIP1, SNAI2, MRPS15, DHFR2, EXOC2, LARP1, AQP6, VDAC3, SGK2, CLCF1, SLC5A1, PPP6R2, MCL1, FLNB,
NUPR1, LGALS8, CLVS1, OSBPL2, CGGBP1, MKNK1, GPC6, OGN, MXRA7, FBXW7, OR51F1, IKBKG, KY, TRAM2, NAE1, AGR2, PTER, IFNLR1, HSPH1, FAM9C, MYO1A, SPRR2A, MAN1A2, DIRAS3, MYO5B,
MED31, ARL6IP5, ZNF136, E2F7, RHCG, CRIPTO, SIN3B, EIF4G3, RIN3, IFITM3, POLD1, MTHFD2, AXIN2, BDP1, MAB21L2, RBMS3, XRCC5, SKIC2, MPZL1, MIR98, TRIM22, WSB1, NPNT, FBXO27, ALDH18A1,
PRSS22, PTPRR, CFC1, MYOCD, FOXQ1, ACTBL2, CITED1, KRT84, BTF3, PDHB, PLP2, LATS2, NLK, TNFSF18, CHP2, MAGEA1, CCNC, DLEC1, ANKH, PDCD1LG2, SLC9A1, FUOM, MED9, MIR26B, CLEC7A,
SFMBT1, SPG21, ISOC2, SRP72, SRCAP, CD163L1, POLA1, LTBP4, TUBGCP2, PDZD4, BTRC, RHOC, GTF2H1, SKA2, IL12RB2, SSH1, NAIP, FRK, RPS12, IL10RB, EPHA5, CUL1, CPAMD8, HTR2A, CXXC4,
RASGEF1A, EDEM3, ALDH16A1, MAGED1, PREX2, LAMB3, ATP6V0D2, CLDN9, KIR2DL4, ZC3H13, ACTN4, FCHO1, PIN1, CHRM4, KIFBP, MUC15, FLNC, COL5A2, CSE1L, NRCAM, COL9A3, CDCA7L, P2RX4, UHRF2, MRO,
HSD17B8, ARAF, CYTH3, NAT10, APLNR, CMPK2, NDUFV1-DT, RSU1, KPNA2, BAMBI, NOX3, EPHA8, RYR1, PALM2AKAP2, HSPB6, MADD, RBMY1F, CAMK1D, IL20RA, PKN2, POLE, CXCL3, FUBP1, PDCL2, GPR55,
LARP6, UBE3C, CTNNBIP1, ENPP7, RAD51AP1, CERS2, RERG, ZHX3, LRRC24, STYK1, FOXH1, FKBP7, FKBP9, FBN1, TMEM126A, ADPRH, FUBP3, MDM4, TUBA1B, DAB2IP, WTAP, TFB1M, FZD10, LAMB1, MAP3K11,
FAM110C, KCNK2, FKBP6, RPSA, KREMEN1, SSB, SOX4, SLU7, DDOST, TRIM6, CAMLG, ESM1, RTN4, ABHD2, OSGIN1, UBE2M, DTX1, SMR3B, TLE5, MRPL3, FKBP3, MIR197, SLC33A1, EEFSEC, UBA3,
MYBL2, PTPRJ, HMX2, DSC3, EMP3, DYRK2, ST6GALNAC5, MIR145, DSTN, INHBB, AEBP1, PRICKLE1, ZCRB1, RO60, CTTN, CD226, GALNT2, TFB2M, TFF2, YY1AP1, SHANK1, MYEF2, ABCA6, FLOT1, TCP10L3,
TM6SF2, LRATD1, SLC15A3, ZNF674, PEX16, ENTR1, SLC9A6, XAF1, LZTS1, LHX2, PF4V1, RAB40C, LARS2, NHERF2, DMBT1, EXTL2, KRT15, EHD3, MIR210, GNAI1, BMP2K, C1GALT1, IGHG2, SDC3, GJA5,
ATP6V1B1, SERPINA9, ITPKC, TCEA2, SPINT2, EIF6, ASCC3, GUK1, IL17F, GNGT1, APLN, PLAC8, TBX5, IL4R, PSCA, PSMB1, TLE1, IMP3, VPS52, EIF3I, NDUFA13, PTDSS2, CSPG5, IFI16, TOB1,
NDUFA6, PITPNC1, ITGB8, RAB23, RAP1A, RAB6B, RREB1, ABCA5, HRC, AKAP17A, RASA1, ADAMDEC1, THBS2, IFI6, GJC1, MCF2, ADAM15, TIAM1, SHOX2, SLC9A2, TIPRL, SLC9A9, UBE4B, INHBE, P4HA1,
PANX3, INTS3, CDKN2D, DEXI, PPWD1, RBMY1J, USH2A, PDGFA, NKRF, EFNA1, SNX16, ANXA13, ARB2A, MED25, DGKE, CDKN3, AK7, MAST4, PPM1D, TLE3, SHANK2, LMO3, MAML1, MAP4K4, FKBP10,
CDK5, PPP2R2A, ANXA8L1, XRN2, PSG5, TEAD4, USP3, KLK8, CDK9, ATP2C2, NFATC2IP, CAMK2N1, HMG20B, ZBTB14, RPS21, EN2, NTPCR, CCL26, ZDHHC3, CKS2, IKBKE, CIAO2B, OSBPL9, SALL3, SERINC5,
KRTDAP, DVL2, G3BP1, RPRM, FAM43B, ALG11, PHB2, RBM38, AP1S1, AFF4, IGF2BP1, STX17, ZBP1, DEPTOR, ARHGEF6, SLC15A4, RAD23B, NMRK2, GNAT3, CPM, DYNC1H1, CDC42EP3, DUSP4, COPA, SNORA29,
MIR25, PIAS4, DYRK1B, JAZF1, SLC4A1AP, FHIP2B, DDX6, ACVR1C, INHBC, MTMR6, TAPBP, PAM, WDHD1, CLDN2, LOXL4, ITGA3, SPAG9, INCENP, SSX4, TKTL2, SSX4B, PRAC1, ASH1L, MEG3, PRELP,
EIF4EBP3, OXA1L, VEGFB, SPRR1A, SCG3, AP1M2, RAMP2, APOBEC3H, TSG101, PIAS2, FGF16, FAM120C, RAD50, HIVEP2, CNTN3, ITGA9, KLHL35, BNIP2, FRAT1, RPS2, STK3, PTPN4, GNAI3, CHRDL2, MRE11,
SIRPA, NARF, SCGB2A1, RTP2, NRL, GABPB1, MCCC1, ATP13A1, PIK3CG, MIR19A, MS4A3, CCN5, SOS2, WNT10A, PCSK1, MYBBP1A, HRK, PLAG1, S1PR3, NLRP1, PDE6D, HLA-F, HCG4P11, SCAMP2, RTKN,
CDX1, SPRYD3, TRIB2, YEATS2, RPL36A, GCNT3, PRKCD, TNN, MIRLET7A3, ANXA8, NEK2, CITED4, GIN1, KCNJ16, SNAP91, SLC35E2B, PDE2A, HSF2, ITGB6, NUBPL, PSMB5, ORAI1, KCNRG, TUBE1, REX1BD,
ANKS4B, SMC4, RIBC2, GPR135, RND3, ACAD8, ARMC10, VIPR2, CACNA1H, TFEB, TOMM22, LEFTY1, FER1L4, RERE, CSDE1, GRM1, MMP28, FOXI1, DKK3, NFU1, MAP3K12, STING1, WNT11, TMEM53, MGAT5B,
DGKG, ABCF3, TIMELESS, PFN1, UPRT, ECM1, LTAP1, CDC7, PYCARD, GEMIN4, TMOD4, ICOSLG, FZD1, CYP26B1, EFEMP1, NHP2, ASTL, MSX1, UNK, RPL10A, MRPS14, FUNDC2, ITGA7, IK, P2RY11,
PPAN-P2RY11, AATF, GOLGA5, PLOD3, DCLK1, OGFR, PAK2, GPR78, TMEM102, CACNA1G, GLG1, C2, BACH2, MUC3A, ZNHIT2, DOHH, CSNK1D, TLK2, KLF17, NLRC4, PACS2, CENPH, ETNK2, LY6K, SGO1,
IGF2-AS, AIM2, FABP7, TUSC1, SRPRB, RNF43, RIBC1, SLC35B1, BIK, TLK1, LACTB, RXRB, ST13, ASPM, CALU, CNPY2, MARK4, HPCAL1, S100A11, ZNF24, KCNJ4, GPAA1, TNFRSF21, SLC41A3, SDF2L1,
MIR186, CRISP3, MAPKAPK5, OIT3, SCN10A, PLAAT3, PERP, GSX1, NLRP2, PTPRH, GABPA, SUB1, TOP2A, ARHGEF7, FZD4, NAT8, NR2C1, MED19, AMY2B, STK25, S100A14, TNPO1, GOLIM4, KIF20A, H1-3,
MAPK12, UBXN8, SUZ12, TMEM59, BRMS1, SPRY2, BAHCC1, SHKBP1, RBMY1A1, BMX, IGLV5-48, SEMG1, BRMS1L, COQ5, IL12B, STPG1, PRG4, CIAPIN1, RECK, SPDYA, FOXN1, TAS1R2, MANEA, MCM5, NKX2-8,
JAM3, PPL, WRN, ATG4C, FOXO6, BOP1, GZMH, TCF7, SLC13A2, CLTRN, SLC6A13, MIR1273D, PENK, FOXJ1, BAG6, PSMA6, LTBP3, SIGLEC11, TKTL1, SLC1A6, PADI3, GPR132, IGHV3-11, OTOR, EEF1A2,
CEACAM5, BBS7, LTBP2, GARS1, FCGR1A, BCKDHA, SLC6A2, EXTL1, EP400, SRSF5, EGLN1, GPR15, IL17RE, VCAN, GAGE1, SKIL, AMY1C, AMY1B, SMC6, AMY1A, KCNJ8, AGO1, ABCB5, NDC80, HEPACAM2,
SLC15A1, HOOK2, AKAP5, RAB6A, VAMP3, SLCO5A1, FGF6, CYTIP, MS4A1, PLOD2, MTNR1A, FLOT2, RPL36AL, NUMBL, NID2, SEPTIN5, SMURF1, MAPK4, SEMA3F, DYNC1I2, ERCC5, GAB1, CSRP1, SRSF1, TPD52L2,
RFNG, KLF8, SMARCD1, RAD21, NSG2, LDB3, LHCGR, GLP2R, GOLGA3, SRSF6, ABCF1, CBFB, PRPF38A, RARRES1, CCNDBP1, RANBP3, HCK, SNRNP27, TLR6, MAPK11, SERPINB4, LORICRIN, SLC9A5, PVR, RAPGEF4,
POU3F2, ERBB4, TRPC1, PRMT2, DAPK1, EXT1, TBC1D22A, IL26, GRIK4, EPHB6, KLHL12, ZBTB25, TECR, ETAA1, HBG1, PSME1, RPS6KA5, MRPL12, CAMK2G, LRP10, MLXIP, KCTD13, RMDN3, CPPED1, POFUT1,
PROK1, CXCL17, PSG9, SFN, SAPCD2, EXOC7, SHANK3, RHOU, QNG1, RBM4, ASB8, LIN9, ING3, HAVCR2, SORBS2, RAMP3, KMT2E, C6orf120, IL11RA, NPHS1, KLF16, PIN4, LONP1, MLST8, CDC34,
STMN2, BRF1, SNRPD2, MUC7, COL4A3, LGMN, SLC34A2, SLAMF7, LINC00207, RLN3, SLC38A1, AQP5, STEAP4, CCNK, TNRC6B, RACGAP1, TSC22D4, KMT2B, SLC25A23, ANKRD17, SLC39A6, LAMA5, HNRNPH3, MYL2, DAP,
NOX5, MYL12A, COX5B, CD151, UHRF1, SLC16A6, WNT6, SPRED3, MARCHF6, PSEN1, ABCA12, CAVIN1, SEC61A1, KLHDC7B, AKAP13, BBS5, INF2, TPK1, SLC11A1, RPL29, CCR9, SLC35F4, EMX2, PPP2R2B, LY75,
BMF, ESRRB, LXN, TNFRSF4, C1GALT1C1, MFN1, ARV1, GAGE12F, FSCN3, TNIP2, SNTN, ECE1, EPHA1, ZNF84, DDX54, SLC4A1, NF2, PRIMA1, TIGIT, GZMM, RIN1, GALNT3, SH2D3A, VASP, TAX1BP1,
ERCC2, DENND2D, PRKRA, SLC25A32, SRPX, SLC35F3, GP9, ARL6, MORF4, FSCN2, ZFHX3, TACR1, NECTIN2, P2RY6, MYH7, MRPL58, CLDN18, RHBDD1, NOP56, INTS11, C1orf174, P3H2, SLC5A12, NFE2L3, CCNL2,
RPL31, PTF1A, LGALS14, PROM2, GJC2, KTN1

Gene list: liver
1: A large very vascular glandular organ of vertebrates that secretes bile and causes important changes in many of the substances contained in the blood (as by converting sugars into glycogen which it stores up until required and by forming urea). 2: Any of various large compound glands associated with the digestive tract of invertebrate animals and probably concerned with the secretion of digestive enzymes. (BRENDA Tissue and Enzyme Source Ontology, BTO_0000759)
